Organism: Homo sapiens
Source: miEAA, NPInter mature

microRNAs (38):
hsa-miR-1-3p, hsa-miR-1184, hsa-miR-1266-5p, hsa-miR-150-3p, hsa-miR-188-3p, hsa-miR-18b-3p, hsa-miR-204-5p, hsa-miR-206, hsa-miR-211-5p, hsa-miR-222-3p, hsa-miR-298, hsa-miR-3065-3p, hsa-miR-30a-3p, hsa-miR-30b-3p, hsa-miR-30c-1-3p, hsa-miR-30d-3p, hsa-miR-30e-3p, hsa-miR-3153, hsa-miR-320a-3p, hsa-miR-320b, hsa-miR-320c, hsa-miR-320d, hsa-miR-335-3p, hsa-miR-4268, hsa-miR-4290,
hsa-miR-4429, hsa-miR-548d-3p, hsa-miR-548v, hsa-miR-590-3p, hsa-miR-613, hsa-miR-614, hsa-miR-627-5p, hsa-miR-650, hsa-miR-665, hsa-miR-744-3p, hsa-miR-873-5p, hsa-miR-9-3p, hsa-miR-924

microRNA set: PLCG1
